Organism: Homo sapiens
Source: DisGeNET, all sources
Class: Organ or Tissue Function

Score 0.3 or more (21):
- ADRA1A (adrenoceptor alpha 1A)
- AGT (angiotensinogen)
- CTNNB1 (catenin beta 1)
- GATA4 (GATA binding protein 4)
- SMAD2 (SMAD family member 2)
- SMAD3 (SMAD family member 3)
- NFE2L2 (NFE2 like bZIP transcription factor 2)
- NOS1 (nitric oxide synthase 1)
- NPPA (natriuretic peptide A)
- NPPB (natriuretic peptide B)
- OPA1 (OPA1 mitochondrial dynamin like GTPase)
- SLC9A1 (solute carrier family 9 member A1)
- TCF7L2 (transcription factor 7 like 2)
- TGFB1 (transforming growth factor beta 1)
- AXIN2 (axin 2)
- HAND2 (heart and neural crest derivatives expressed 2)
- ROCK2 (Rho associated coiled-coil containing protein kinase 2)
- MFN2 (mitofusin 2)
- DSTN (destrin, actin depolymerizing factor)
- FIS1 (fission, mitochondrial 1)
- TBX20 (T-box transcription factor 20)

Disease: Left Ventricle Remodeling
UMLS: C0600520
